RORC (RAR related orphan receptor C)
Homo sapiens, ChEA3 tissue library, hematopoietic

Content: genes co-expressed with the factor in samples of this tissue

Co-expressed genes (300):
FAM90A2P, AC018735.1, CTD-3233P19.8, MED13P1, RPS26P43, RP11-498M14.1, CIMAP1C, PLP1, TDRD3, TTLL1, TRAJ11, TRAV16, MEIKIN, MAGOHB, ENPP7P6, RP4-799G3.1, SIRT1, TMEM256P2, TRBV7-9, RPL5P2, RP5-1174J21.2, CYP2F1, AXIN2, ARHGEF9, RP11-478C6.4,
RCAN3, ZBTB6, ZNF667, FBXL16, CEACAMP3, PGGT1BP1, ZNF584, EQTN, NEUROG2, GHRH, ASB13, IQCK, NKX6-3, STSP1, SLC44A3, CTD-2132H18.5, GOLGA6L3P, RP11-564A8.8, MTCO1P29, MPZL3, ZNF8, DCAF16, OR5K4, RP11-579O24.1, DYNC1I1,
FBXO41, CNDP2, BCL11B, LRRC26, GNAI1, RP11-59H7.1, GOLGB1, RCBTB2, SEPTIN7P9, TRIM64C, GOT2P3, RPL5P24, NPM1P29, OR52H2P, RIGI, ICOS, TULP1, RP11-348A7.1, GARS1P1, FAM90A17, MAP2K6, IL7R, C18orf54, UCK2, GTF3AP2,
RP11-460N20.3, SLF2, FOXP3, CR769776.3, FBXL17, LRRC40, TRBJ2-3, SP3, VN1R35P, RP11-430G17.1, RPAP1, CR848007.5, TAF9BP1, ASB8, TROAP, AK3P3, ZNF729, MTO1, CHEK2, CLPSL2, RP11-386I14.3, DDX52, RPL7P11, NR1D2, AC006539.6,
SBNO1, GHC-210E9.2, DNAJC8P1, ALKAL2, COX18, RPL29P11, OR2AG1, BRI3P1, TAF2, ARL1, MAP2K4P1, HMGB1P31, PTS, PHLDB2, RP11-589M4.4, KL, ZBTB20, LINS1, AFTPH, ADORA2B, API5, F2, CCDC148, KHDC3L, ZNF550,
NPFFR2, EBLN2, RP11-508N22.11, SETP17, NUTF2P7, CPSF4L, KRT8P28, FAM27D1, RP1-273G13.2, HERC4, MRFAP1L1, CITED1, SLC38A11, INTS14, KCNK3, ATOSA, CH17-60O17.6, CLNK, KATNBL1, ZNF234, P2RX4, PDCD1LG2, C1GALT1P3, CHAD, GAPT,
NSMCE2, RP11-726G1.1, VN2R17P, POMK, SEMA4A, EIF4EP1, ZC3H8, RP11-94D20.1, RPL39P6, COPS4, FSIP2, KB-1907C4.2, MTND5P15, TSNAX, SYNJ2BP, C20orf144, ACTP1, RNF7P1, C2orf92, PPP2R2B, CPT1C, RPL23AP87, UBE2V1P8, HPF1, AC000095.12,
CEP89, CTC-479C5.11, ZDHHC20P4, FBXO40, LRP2BP, RP11-257I8.1, DRAXIN, RP11-356M20.1, RPL31P57, PLCL2, LPP, FRG2, FYB2, PRDM2, AC114783.1, NT5DC3, RPS17P5, METAP1, SLC37A3, CPS1, SMG1P2, EEF1B2P8, SMAD2, FABP5P11, CNPY4,
GSG1, ACTL6A, RP11-344P13.3, SCAI, GABRR2, METTL21EP, KRT18P16, ODR4, ARRDC3, CCDC150, INPP4B, TOX4, RP11-3K24.1, SLC29A4, NPM1P43, SLC22A17, NDC80, TYW1B, WASL, RP11-548K12.12, GEN1, BTBD7, SEC23IP, ZNF101P2, KCNQ5,
SPDYE12, PRKN, VSTM2A, KCTD1, ZNF273, NOX1, RNF43, ZNF826P, ZNF280C, ADRB3, RP11-615J4.4, TMEM216, ZG16, CFTR, YWHAQP5, EIF5AP4, LONRF2, PLN, PTPN4, BTF3P6, MCUR1, RRAGA, MUC20P1, AC005336.5, FRMD5,
OR14A2, PCLAF, SLC25A45, STRA6, LRSAM1, XXBAC-BCX105D18.9, CZIB, BCLAF3, ATP6AP2, TGS1, NCOA7, RP1-172N19.3, FBXW10, AC104532.2, AK6, SLC37A4, SC22CB-1E7.1, CDHR3, TMEM170A, KRT17P1, EDEM3, GLI1, PRAG1, CCDC142, ALPK1,
TIAM2, MAP3K9, DNAL1, ARMCX4, RUNDC3B, PPP1CB, GGT6, RP11-101P17.15, AS3MT, RP11-532L16.1, RP4-778K6.1, PIGZ, RP5-1061H20.3, DPF1, NLRP8, C9orf85, KCNE1, HTR1D, MYH7B, TCEANC, WDR31, FBLN7, SGPP2, EFCAB6, PATE2
